# DNA recombinase assembly

Organism: Xenopus laevis
Source: Gene Ontology annotations
Aspect: biological process
Evidence codes: IEA electronic annotation

The aggregation, arrangement and bonding together of strand exchange proteins (recombinases) into higher order oligomers on single-stranded DNA.

Genes annotated directly (1):
- rad52.S (RAD52 homolog, DNA repair protein S homeolog): acts upstream of or within, IEA

Identifier: GO:0000730
Synonyms: Rad51 nucleoprotein filament formation
Parent terms: is a protein-DNA complex assembly; is a DNA repair complex assembly; part of double-strand break repair via synthesis-dependent strand annealing
